Organism: Caenorhabditis elegans
Source: WormEnrichr library GO Biological Process AutoRIF Predicted zscore
Set type: genes predicted for the term from their co-expression with genes already linked to it

Genes (200):
K09F5.6, mab-20, miz-1, cbp-1, ham-2, pros-1, ttyh-1, let-60, somi-1, epn-1, dpy-27, faxc-1, irx-1, eya-1, unc-62, ceh-6, alg-1, ttbk-7, dgn-1, cki-1, wrk-1, C33D9.6, dsh-1, pxd-1, F09C8.2,
unc-5, R03H10.2, mig-2, sax-3, ceh-27, tsp-17, let-19, cdh-9, dyf-7, sup-37, W06H8.6, bed-2, C05E11.3, dpy-22, syg-2, toca-1, magu-2, sym-2, C06B8.7, hmr-1, pha-4, nsy-4, nab-1, C06A6.2, egl-30,
arrd-25, ttx-1, unc-84, aqp-2, sup-12, spc-1, din-1, ina-1, nlr-1, ZK287.1, F33G12.6, B0353.1, ceh-34, F57A8.1, hpk-1, cwn-2, M03D4.4, C02B10.3, ceh-48, ftt-2, lgl-1, K01A2.4, cey-1, goa-1, F33E2.5,
cst-1, R148.5, dlg-1, F47G4.4, lrch-1, kal-1, F53B3.5, ncx-3, dpy-21, rabr-1, atf-2, ptp-1, chd-7, tlp-1, T02E9.5, sdn-1, syd-2, unc-6, dep-1, bath-38, F35D2.3, F58H1.5, igcm-3, magu-4, ldb-1,
cutl-28, ags-3, casc-3, Y119C1B.10, zag-1, nra-3, ncam-1, cfz-2, syd-9, tbx-2, mig-10, cec-1, eva-1, pptr-1, vab-23, ddr-2, ced-11, sto-1, EEED8.2, inx-5, mig-15, T09B4.5, dhcr-7, F20C5.6, mnp-1,
flcn-1, afd-1, lin-66, B0286.1, lit-1, C17H11.6, epc-1, zfp-1, lron-11, sox-2, jmjd-3.1, rgl-1, apl-1, nsy-1, ifa-3, pab-2, W04A8.4, gldi-4, hlb-1, unc-115, let-526, mec-8, frm-2, asd-2, F11D5.1,
pat-9, W03G11.4, hbl-1, set-19, chts-1, F10G8.8, apb-1, F59C12.3, daf-19, atf-6, ptp-3, grdn-1, T28F4.1, F52G3.1, ugt-50, pmk-3, lin-17, vab-3, let-607, marc-4, unc-83, F57G12.1, agr-1, C16H3.3, rho-1,
madd-2, F46H5.4, exc-4, gei-4, twf-2, R02D5.1, scd-1, ptrn-1, plr-1, rig-1, K04B12.2, efn-2, plx-2, F13C5.2, ZK512.1, ajm-1, ebax-1, C05A9.2, skr-21, F14B4.1, elt-6, puf-9, F38B6.6, fkb-7, ceh-20

Set: canonical Wnt signaling pathway (GO:0060070)
